Transcription factor: SCX (scleraxis bHLH transcription factor)
Species: Homo sapiens
Database: ChEA3 tissue library, osteoblast
Content: genes co-expressed with the factor in samples of this tissue

Co-expressed genes (300):
KCNK1, SERPINF1, NR2F1, DSC3, SLC16A12, HS3ST4, NEBL, TSC22D3, CILP2, RBM46, FKBP5, SLCO6A1, AC006335.2, RP11-529I21.2, FMO1, RP11-475C16.1, RP11-350D17.3, CMTM8, CYP4F62P, HAND2, MMP13, TMEM196, EXTL2P1, RP11-430A19.2, TIMP4,
CYP4F27P, AC226119.4, NCBP2L, CIDEC, RP11-535I24.2, SSTR5, RXFP2, RP11-483K5.2, VSNL1, TAS2R2, ANGPTL7, CASP5, ACKR1, RARRES2P2, OR10AB1P, CDH20, CHRDL2, PTX3, ALDH1A2, SCUBE2, CADM3, CPM, KLF2P1, SCARA5, OFD1P2Y,
MMP7, PCOLCE, CTXN3, OPN3, RAD51AP2, CLEC14A, MTND5P32, PPP1R1C, RP11-18M17.1, SLC7A10, PCDHAC2, FAR2P1, RP11-153M7.1, CDC42EP5, KRT223P, PCDHGB6, RP3-514P16.1, SLPI, THBS4, OR7E87P, FIBIN, RPS7P8, SCRG1, MRPS21P3, PDGFRL,
PTGER2, FABP4, CCND3P1, RP11-566F5.1, APOC4-APOC2, SIAH2, ANGPT1, MAPK7, ADRA2A, FLRT1, EFEMP2, HMGN2P15, AC007560.1, TSHR, DENND10P1, SLC6A9, ZFAND3, FOXO1, FAM89B, TMEM204, SERPINA3, RP11-241I20.4, MDGA2, PCDHA2, IGFBP2,
CCDC85A, PRAC1, OR5P4P, TBX19, PDGFD, PDZD2, CTD-3107M8.2, FMO2, PAPLN, STMN2, RP11-810P12.1, PCDHGA3, CNTN3, CLEC3B, DCAF12L2, RP11-1H15.1, TPM3P8, RP11-12M9.3, RASL10B, RP11-1277A3.2, PLD3, AC008155.2, CYTL1, RP3-435K13.1, COL9A2,
TNFRSF1A, CILP, TMEM240, ROR2, MMP23A, OCA2, LAMA2, INHBE, KLF5, CORIN, C1QTNF12, IL20RB, FMO4, CD99, AK2P2, SEMA3E, SNX18P27, ZNF213, ATP4B, RPL6P25, CSRNP3, DSC2, FAR2P2, ZNF467, ZNF402P,
KDR, AC066615.1, RPS23P2, TNFRSF6B, PPIAP25, RP11-293D9.2, SCARF2, SPON2, CERS6, PRG4, NRP2, TBL1X, GRM4, KLRC4-KLRK1, PCBP3, TSSK6, CTD-2313J17.3, ZHX3, RP11-356C4.6, CCL13, PRPH2, NEFL, POTEF, RGPD2, FKBP10,
HOXA13, ZNF865, HTRA1, DRD4, RP11-467L19.8, GPR88, C8orf89, LRRTM3, OTC, CCDC192, C11orf86, C4B, AGTR1, TMEM39A, INSL5, RP11-101E3.5, POTEE, RERG, AC004692.5, CACNB2, VN1R5, ZDHHC9, Z83313.1, TRIL, METTL21C,
TSPAN5, BUD13P1, TSPAN8, STEAP4, PNMA8B, RCOR2, RP1-37E16.12, URB1, RHOXF1, HOXD11, SRPX2, ABCB11, CDIPT, GLT8D2, MYPOP, ZNF575, CDKN1C, IGF2BP2, C15orf61, RP11-290H9.2, IMPA2, AKR1C8, ADAMTSL2, MIR1915HG, HNRNPA1P30,
NPDC1, PCDHA12, MME, MKNK2, HRH1, SYN2, RGPD1, HMGB1P11, CERCAM, MAP2K5, H3C9P, CUEDC1, AC074141.1, TLE6, GALNTL5, RPL7AP31, HR, SPEG, JDP2, CA8, AC005822.1, PILRA, HDAC7, KRT18P14, CICP3,
PCDHB5, GPX3, SDK1, COL9A3, IP6K3, PCDHA1, IL1R2, PTGFR, MRO, RER1, GPM6B, HSPB6, FKBP4P1, CFH, CST3, SOX12, STIM1, PTPRD, RARA, CISH, ARHGAP6, TEX2, GOLPH3, HOXD9, MXD4,
RP11-451M19.2, CCDC8, PI15, MFAP4, SULT1E1, CTDSP1, POGLUT2, KCNE3, FSTL5, NPAS2, FOXO3, RNASEK-C17orf49, DUSP23, ST13P12, SETP3, HINT1P1, MEF2B, RP11-267D19.2, RP4-612C19.1, PLPP5, ADRA2C, GPSM1, MRC2, COL8A1, SPOCK2
